positive regulation of cytokine production involved in inflammatory response
Sus scrofa, Gene Ontology annotations

Any process that activates or increases the frequency, rate or extent of cytokine production involved in inflammatory response.

Identifier: GO:1900017
Parent terms: is a positive regulation of cytokine production; is a regulation of cytokine production involved in inflammatory response
Regulates: positively regulates cytokine production involved in inflammatory response
Aspect: biological process
Evidence codes: IBA biological aspect of ancestor; IEA electronic annotation

Genes annotated directly (3):
- IL17RA (interleukin 17 receptor A): involved in, IBA; IEA
- IL17RB (interleukin 17 receptor B): involved in, IBA
- IL17REL (interleukin 17 receptor E like): involved in, IBA

Genes annotated directly: involved in, IEA (10):
- MYD88 (MYD88 innate immune signal transduction adaptor)
- IL6 (interleukin 6)
- HIF1A (hypoxia inducible factor 1 subunit alpha)
- CD6 (CD6 molecule)
- IL17D (interleukin 17D)
- TLR3 (toll like receptor 3)
- MIR324 (microRNA mir-324)
- TLR4 (toll like receptor 4)
- TLR6 (toll like receptor 6)
- CLEC7A (C-type lectin domain containing 7A)
